# MED7

Organism: Homo sapiens
Source: Enrichr library huMAP
Set type: proteins that physically interact with the named protein or belong to its complex
Resource: http://proteincomplexes.org/

Genes (16):
- CDK19 (cyclin dependent kinase 19)
- MED27 (mediator complex subunit 27)
- MED20 (mediator complex subunit 20)
- MED31 (mediator complex subunit 31)
- MED23 (mediator complex subunit 23)
- MED9 (mediator complex subunit 9)
- MED12L (mediator complex subunit 12L)
- MED17 (mediator complex subunit 17)
- MED29 (mediator complex subunit 29)
- MED26 (mediator complex subunit 26)
- MED25 (mediator complex subunit 25)
- MED14 (mediator complex subunit 14)
- MED13 (mediator complex subunit 13)
- MED6 (mediator complex subunit 6)
- MED4 (mediator complex subunit 4)
- MED22 (mediator complex subunit 22)
